Neurons
Homo sapiens, Enrichr library PanglaoDB Augmented 2021

Set type: marker genes of a cell type
Resource: https://panglaodb.se/

Genes (289):
AAK1, ABAT, ACSL4, ACTL6B, ADAM12, ADCYAP1R1, ADGRA1, ADGRB3, AGRP, AIM2, AKAP8L, AMER2, AQP1, ARHGDIG, ARID4A, ASTN1, ATP1B2, ATP2B3, ATP6V0A1, ATP6V1H, AVP, B3GAT2, BEX1, BEX2, BRINP1,
BSN, C11orf87, CA10, CACNA1B, CACNA2D1, CACNA2D2, CACNB3, CACNB4, CACNG2, CACNG7, CADM2, CADPS, CALB1, CALB2, CALY, CAMK2N1, CBARP, CCDC28B, CCK, CDH22, CDK5, CDK5R2, CELF3, CELF4, CELF5,
CELF6, CHAT, CHD6, CHN1, CHODL, CLSTN3, CLVS2, CMIP, CNRIP1, CNTN2, CNTNAP2, COPG1, CPLX1, CPLX2, CPNE6, CSF3, CSPP1, CSRNP3, CTNNA2, CTTNBP2, CTXN2, CXCL1, CXCR5, DDN, DGKB,
DIPK1B, DISP2, DLG4, DLGAP1, DNER, DNM3, DTD1, DUSP26, DYNC1I1, DYNC2I1, DZANK1, ELAVL3, ELAVL4, EML5, ENO2, EPO, ERC2, FAIM2, FAM181B, FBLN2, FBXW7, FLYWCH1, FMO1, FRRS1L, GABBR2,
GABRA1, GABRG2, GAD1, GAD2, GAP43, GDAP1L1, GHSR, GNAI1, GNG2, GNL3L, GPATCH8, GPR162, GPRASP2, GRIA2, GRIA3, GRIA4, GRM3, GRM5, HAP1, HDAC11, HOXC8, HPCA, HTR5A, ICAM5, IFIT3,
IGF1, ISL1, KCNC1, KCNJ9, KCNK1, KCNMA1, KCNQ2, KIF1A, KIF5A, KMT2C, LHFPL4, LRRTM1, LRRTM3, LUZP2, LY6H, MAGEE1, MAP7D2, MATK, MATN2, MECP2, MEG3, MIAT, MMD2, MYO5A, NAPG,
NBEA, NCALD, NCAN, NDN, NDRG4, NECAB2, NECAB3, NEFH, NEFM, NICN1, NMT1, NOL4, NPY, NRGN, NRN1, NRSN2, NRXN1, NWD2, NXPH1, OGFOD1, OLFM3, OMP, OPCML, PABPN1, PACSIN1,
PAK5, PCLO, PCP4, PCSK2, PDE1A, PHYHIPL, PNCK, PNISR, PNMA8A, PPFIA2, PPP1R14C, PPP1R1B, PPP1R9A, PQBP1, PRMT2, PROX1, PRPH, PRUNE2, PSD2, PTK2B, PTPN11, PTPN5, RAB3C, RASGRF1, RB1CC1,
RBFOX1, RBFOX3, RERE, RESP18, RGS17, RGS7BP, RHBDD2, RIMS3, RIN1, RIT2, RNF220, RNPC3, RORA, RYR2, SACS, SAFB, SAFB2, SCAMP1, SCN1A, SCN2A, SCN2B, SCN3B, SCN8A, SCRG1, SCRT1,
SFSWAP, SGIP1, SH3GL2, SHISA2, SLC11A1, SLC12A5, SLC17A6, SLC17A7, SLC1A1, SLC30A9, SLC32A1, SLC36A4, SLC6A17, SLC8A2, SLITRK1, SNAP25, SNAP91, SNCB, SNHG11, SPOCK3, SRRM4, ST8SIA3, STMN2, STMN4, STX1A,
SULT4A1, SYN1, SYNE1, SYNPR, SYP, SYT4, SYT5, TAC1, TAGLN3, TCEAL2, TCEAL3, TCEAL5, TCEAL6, TESC, TFF3, TH, TMEM130, TMEM151B, TMEM179, TMEM191C, TMEM196, TMEM59L, TMEM91, TRIP11, TRO,
TTBK1, TUBB3, UNC13A, UNC79, VGF, VSNL1, VSTM2A, VSTM2B, ZCCHC12, ZCCHC7, ZDHHC22, ZIC1, ZMYND11, ZNF445
